Organism: Homo sapiens
Source: Enrichr library Rummagene signatures
Set type: gene sets mined from supplementary tables of open-access papers
Resource: https://rummagene.com/

Labelled down (124):
- SLC22A14 (solute carrier family 22 member 14)
- INKA1 (inka box actin regulator 1)
- PTGER1 (prostaglandin E receptor 1)
- RNF125 (ring finger protein 125)
- DCST2 (DC-STAMP domain containing 2)
- THBS4 (thrombospondin 4)
- RBP1 (retinol binding protein 1)
- CYP19A1 (cytochrome P450 family 19 subfamily A member 1)
- NR2E1 (nuclear receptor subfamily 2 group E member 1)
- APOL4 (apolipoprotein L4)
- OAZ3 (ornithine decarboxylase antizyme 3)
- MST1 (macrophage stimulating 1)
- CASTOR2 (cytosolic arginine sensor for mTORC1 subunit 2)
- DNAH7 (dynein axonemal heavy chain 7)
- RAET1L (retinoic acid early transcript 1L)
- LRP2BP (LRP2 binding protein)
- TTC9 (tetratricopeptide repeat domain 9)
- DYNLT2 (dynein light chain Tctex-type 2)
- RAET1E (retinoic acid early transcript 1E)
- RGS4 (regulator of G protein signaling 4)
- PRSS56 (serine protease 56)
- KCNJ8 (potassium inwardly rectifying channel subfamily J member 8)
- MAP4K1 (mitogen-activated protein kinase kinase kinase kinase 1)
- PRDM8 (PR/SET domain 8)
- FOXD4L5 (forkhead box D4 like 5)
- MTNR1A (melatonin receptor 1A)
- FAM228B (family with sequence similarity 228 member B)
- MPZ (myelin protein zero)
- TNNC2 (troponin C2, fast skeletal type)
- MST1L (macrophage stimulating 1 like (pseudogene))
- USH1G (USH1 protein network component sans)
- CKMT1A (creatine kinase, mitochondrial 1A)
- FOXD3 (forkhead box D3)
- SLC35F1 (solute carrier family 35 member F1)
- CCDC190 (coiled-coil domain containing 190)
- APOL2 (apolipoprotein L2)
- PTPRZ1 (protein tyrosine phosphatase receptor type Z1)
- ADGRG5 (adhesion G protein-coupled receptor G5)
- BMP5 (bone morphogenetic protein 5)
- MSANTD1 (Myb/SANT DNA binding domain containing 1)
- NPW (neuropeptide W)
- CXCL1 (C-X-C motif chemokine ligand 1)
- MYT1L (myelin transcription factor 1 like)
- CYRIA (CYFIP related Rac1 interactor A)
- EPHB6 (EPH receptor B6)
- CNIH2 (cornichon family AMPA receptor auxiliary protein 2)
- HOXB8 (homeobox B8)
- CALHM3 (calcium homeostasis modulator 3)
- CCK (cholecystokinin)
- SERPINB7 (serpin family B member 7)
- GABRB1 (gamma-aminobutyric acid type A receptor subunit beta1)
- APOL3 (apolipoprotein L3)
- COLEC10 (collectin subfamily member 10)
- ITM2A (integral membrane protein 2A)
- CD72 (CD72 molecule)
- PTPRCAP (protein tyrosine phosphatase receptor type C associated protein)
- MED12L (mediator complex subunit 12L)
- ERC2 (ELKS/RAB6-interacting/CAST family member 2)
- FAM78B (family with sequence similarity 78 member B)
- VPREB3 (V-set pre-B cell surrogate light chain 3)
- BTC (betacellulin)
- HID1 (HID1 domain containing)
- LRRC26 (leucine rich repeat containing 26)
- FOXD4L4 (forkhead box D4 like 4)
- PIWIL2 (piwi like RNA-mediated gene silencing 2)
- FOXD4L3 (forkhead box D4 like 3)
- SUSD4 (sushi domain containing 4)
- NCCRP1 (NCCRP1, F-box associated domain containing)
- C4BPA (complement component 4 binding protein alpha)
- FGF22 (fibroblast growth factor 22)
- CASTOR3P (CASTOR family member 3, pseudogene)
- TRIM15 (tripartite motif containing 15)
- SI (sucrase-isomaltase)
- EMILIN3 (elastin microfibril interfacer 3)
- KRT16 (keratin 16)
- S1PR4 (sphingosine-1-phosphate receptor 4)
- DLX3 (distal-less homeobox 3)
- MAGEB6B (MAGE family member B6B)
- H2BC13 (H2B clustered histone 13)
- SHC2 (SHC adaptor protein 2)
- CKMT1B (creatine kinase, mitochondrial 1B)
- STAC3 (SH3 and cysteine rich domain 3)
- APOL1 (apolipoprotein L1)
- BANK1 (B cell scaffold protein with ankyrin repeats 1)
- CCL2 (C-C motif chemokine ligand 2)
- NFKBID (NFKB inhibitor delta)
- FOXD4 (forkhead box D4)
- ZMYND10 (zinc finger MYND-type containing 10)
- PCP2 (Purkinje cell protein 2)
- SDS (serine dehydratase)
- SLC16A4 (solute carrier family 16 member 4)
- MATN4 (matrilin 4)
- CXCL3 (C-X-C motif chemokine ligand 3)
- FBXO27 (F-box protein 27)
- DNAJC28 (DnaJ heat shock protein family (Hsp40) member C28)
- CFAP43 (cilia and flagella associated protein 43)
- VCAN (versican)
- MAGEB6 (MAGE family member B6)
- HAPLN4 (hyaluronan and proteoglycan link protein 4)
- TMEM178A (transmembrane protein 178A)
- SYNGR4 (synaptogyrin 4)
- FOXD4L1 (forkhead box D4 like 1)
- FCRLB (Fc receptor like B)
- DYSF (dysferlin)
- ADTRP (androgen dependent TFPI regulating protein)
- FOXD4L6 (forkhead box D4 like 6)
- FLRT3 (fibronectin leucine rich transmembrane protein 3)
- BAIAP2L2 (BAR/IMD domain containing adaptor protein 2 like 2)
- SLC17A7 (solute carrier family 17 member 7)
- C2 (complement C2)
- CXCL2 (C-X-C motif chemokine ligand 2)
- GHR (growth hormone receptor)
- LRRC17 (leucine rich repeat containing 17)
- TMEM40 (transmembrane protein 40)
- IL6 (interleukin 6)
- IER3 (immediate early response 3)
- GSTM2 (glutathione S-transferase mu 2)
- SLC18A2 (solute carrier family 18 member A2)
- RAET1G (retinoic acid early transcript 1G)
- ASIC4 (acid sensing ion channel subunit family member 4)
- PI16 (peptidase inhibitor 16)
- NCF2 (neutrophil cytosolic factor 2)
- ELANE (elastase, neutrophil expressed)
- IL11 (interleukin 11)

Set: PMC5066615-supp 30.18.2093 Supplemental Table S1.xlsx-GR YBX1 And HRSP1 Down 1 5 fold-Unnamed 1
Study: PMC5066615
